Disease: agammaglobulinemia 4
Species: Danio rerio
Database: Alliance of Genome Resources disease annotations
Description: An agammaglobulinemia that has material basis in a mutation a homozygous mutation in the BLNK gene on chromosome 10q23.2.
Identifier: DOID:0060027
Synonyms: AGM4; autosomal recessive agammaglobulinemia 4; autosomal recessive agammaglobulinemia due to BLNK defect; B cell linker protein deficiency; BLNK deficiency
Parent terms: is a autosomal recessive disease; is a agammaglobulinemia
Evidence codes: IEA electronic annotation

Associated genes (1):
- blnk (B cell linker): implicated via orthology, IEA based on BLNK (Hsa)
